# tRNA N2-guanine methylation

Organism: Candidozyma auris
Source: Gene Ontology annotations
Aspect: biological process
Evidence codes: IEA electronic annotation

The process whereby a guanine in a tRNA is methylated at the N2 position of guanine.

Genes annotated directly (1):
- B9J08_003485: acts upstream of or within, IEA

Identifier: GO:0002940
Parent terms: is a tRNA methylation
